Golgi to secretory granule transport
Canis lupus familiaris, Gene Ontology annotations

The directed movement of proteins from the Golgi to a secretory granule. The secretory granule is a membrane-bounded particle, usually protein, formed in the granular endoplasmic reticulum and the Golgi complex.

Identifier: GO:0055107
Parent terms: is a intracellular transport
Aspect: biological process
Evidence codes: IBA biological aspect of ancestor; IEA electronic annotation

Genes annotated directly (2):
- BICDL1 (BICD family like cargo adaptor 1): involved in, IEA
- BICDL2 (BICD family like cargo adaptor 2): involved in, IBA; IEA
